Organism: Homo sapiens
Source: Harmonizome dataset GeneRIF Biological Term Annotations
Set type: biological term
Association: gene-biological term associations from literature-supported statements describing functions of genes
Measurement: association by literature curation

Genes (22):
- BIRC2 (baculoviral IAP repeat containing 2)
- ERG (ETS transcription factor ERG)
- PTEN (phosphatase and tensin homolog)
- EGFR (epidermal growth factor receptor)
- PSCA (prostate stem cell antigen)
- BIRC3 (baculoviral IAP repeat containing 3)
- EMB (embigin)
- CEACAM1 (CEA cell adhesion molecule 1)
- SQSTM1 (sequestosome 1)
- STEAP1 (STEAP family member 1)
- NR2C2 (nuclear receptor subfamily 2 group C member 2)
- BNIP3 (BCL2 interacting protein 3)
- CDKN2A (cyclin dependent kinase inhibitor 2A)
- TNFRSF10D (TNF receptor superfamily member 10d)
- CANT1 (calcium activated nucleotidase 1)
- TP53INP1 (tumor protein p53 inducible nuclear protein 1)
- NKX3-1 (NK3 homeobox 1)
- EPOR (erythropoietin receptor)
- SMG6 (SMG6 nonsense mediated mRNA decay factor)
- DYNLL1 (dynein light chain LC8-type 1)
- CASP6 (caspase 6)
- CDKN2B (cyclin dependent kinase inhibitor 2B)

Gene set: pin
A neoplastic proliferation of the epithelial cells that line the acini and the ducts of the prostate gland. The neoplastic epithelial cells are confined within the acini and the ducts and they do not invade the surrounding prostatic stroma. Morphologically, it is classified as low or high grade.. noninvasive prostate duct lesions that affect smaller caliber ducts (Experimental Factor Ontology, EFO_0002621)
